Organism: Rattus norvegicus
Source: Gene Ontology annotations
Aspect: cellular component
Evidence codes: IBA biological aspect of ancestor; IEA electronic annotation; ISO sequence orthology

Genes annotated directly (4):
- Eme2 (essential meiotic structure-specific endonuclease subunit 2): part of, IEA; IBA
- Mus81 (MUS81 structure-specific endonuclease subunit): part of, IBA; IEA; ISO
- Slx4 (SLX4 structure-specific endonuclease subunit): colocalizes with, IEA | part of, ISO
- Eme1 (essential meiotic structure-specific endonuclease 1): part of, IEA; IBA; ISO

GO term: Holliday junction resolvase complex
An endodeoxyribonuclease complex that resolves the 4-way DNA intermediates of a Holliday junction into two separate duplex DNA molecules. Can be branch-migration associated.
Identifier: GO:0048476
Synonyms: resolvasome
Parent terms: is a endodeoxyribonuclease complex
